TCA Cycle and Deficiency of Pyruvate Dehydrogenase complex (PDHc)
Homo sapiens, miEAA, miRPathDB WikiPathways mature

microRNAs (2):
- hsa-miR-125a-5p
- hsa-miR-22-3p
